GSK1649598A
Homo sapiens, Probes & Drugs

Targets (51):
- ABL1 (ABL proto-oncogene 1, non-receptor tyrosine kinase): inhibitor; biochemical pActivity 6.43
- ABL2 (ABL proto-oncogene 2, non-receptor tyrosine kinase): inhibitor; biochemical pActivity 7.03
- ACVR1 (activin A receptor type 1): inhibitor; biochemical pActivity 5.9
- ACVR1B (activin A receptor type 1B): inhibitor; biochemical pActivity 6.2
- BCR (BCR activator of RhoGEF and GTPase): inhibitor; biochemical pActivity 6.03
- BRAF (B-Raf proto-oncogene, serine/threonine kinase): inhibitor; biochemical pActivity 6.21; cellular pActivity 7.28
- BTK (Bruton tyrosine kinase): inhibitor; biochemical pActivity 5.92
- BUB1 (BUB1 mitotic checkpoint serine/threonine kinase): inhibitor; biochemical pActivity 6.24
- CDK16 (cyclin dependent kinase 16): inhibitor; biochemical pActivity 6.95
- CDK17 (cyclin dependent kinase 17): inhibitor; biochemical pActivity 6.91
- CDK2 (cyclin dependent kinase 2): inhibitor; biochemical pActivity 6.21
- CDK4 (cyclin dependent kinase 4): inhibitor; biochemical pActivity 5.85
- CDK5 (cyclin dependent kinase 5): inhibitor; biochemical pActivity 6.45
- CDKL5 (cyclin dependent kinase like 5): inhibitor; biochemical pActivity 7.0
- CSK (C-terminal Src kinase): inhibitor; biochemical pActivity 6.36
- DDR1 (discoidin domain receptor tyrosine kinase 1): inhibitor; biochemical pActivity 5.82
- EGFR (epidermal growth factor receptor): inhibitor; biochemical pActivity 6.53
- EIF2AK1 (eukaryotic translation initiation factor 2 alpha kinase 1): inhibitor; biochemical pActivity 5.64
- EPHB6 (EPH receptor B6): inhibitor; biochemical pActivity 6.31
- ERBB3 (erb-b2 receptor tyrosine kinase 3): inhibitor; biochemical pActivity 5.94
- ERN1 (endoplasmic reticulum to nucleus signaling 1): inhibitor; biochemical pActivity 6.12
- ERN2 (endoplasmic reticulum to nucleus signaling 2): inhibitor; biochemical pActivity 6.91
- FLT4 (fms related receptor tyrosine kinase 4): inhibitor; biochemical pActivity 6.11
- FRK (fyn related Src family tyrosine kinase): inhibitor; biochemical pActivity 6.47
- FYN (FYN proto-oncogene, Src family tyrosine kinase): inhibitor; biochemical pActivity 6.38
- GAK (cyclin G associated kinase): inhibitor; biochemical pActivity 7.7
- HCK (HCK proto-oncogene, Src family tyrosine kinase): inhibitor; biochemical pActivity 6.19
- LCK (LCK proto-oncogene, Src family tyrosine kinase): inhibitor; biochemical pActivity 6.95
- LIMK1 (LIM domain kinase 1): inhibitor; biochemical pActivity 7.41
- LIMK2 (LIM domain kinase 2): inhibitor; biochemical pActivity 6.94
- LYN (LYN proto-oncogene, Src family tyrosine kinase): inhibitor; biochemical pActivity 6.45
- MAP3K20 (mitogen-activated protein kinase kinase kinase 20): inhibitor; biochemical pActivity 6.31
- MAP4K1 (mitogen-activated protein kinase kinase kinase kinase 1): inhibitor; biochemical pActivity 6.42
- MAP4K3 (mitogen-activated protein kinase kinase kinase kinase 3): inhibitor; biochemical pActivity 5.81
- MAP4K5 (mitogen-activated protein kinase kinase kinase kinase 5): inhibitor; biochemical pActivity 5.88
- PLK4 (polo like kinase 4): inhibitor; biochemical pActivity 7.18
- PRKD2 (protein kinase D2): inhibitor; biochemical pActivity 7.23
- PRKD3 (protein kinase D3): inhibitor; biochemical pActivity 6.82
- PTK6 (protein tyrosine kinase 6): inhibitor; biochemical pActivity 5.99
- RIPK2 (receptor interacting serine/threonine kinase 2): inhibitor; biochemical pActivity 6.78
- RIPK3 (receptor interacting serine/threonine kinase 3): inhibitor; biochemical pActivity 6.41
- SIK2 (salt inducible kinase 2): inhibitor; biochemical pActivity 6.19
- SRC (SRC proto-oncogene, non-receptor tyrosine kinase): inhibitor; biochemical pActivity 6.02
- TAOK1 (TAO kinase 1): inhibitor; biochemical pActivity 6.11
- TAOK2 (TAO kinase 2): inhibitor; biochemical pActivity 6.13
- TAOK3 (TAO kinase 3): inhibitor; biochemical pActivity 6.22
- TESK1 (testis associated actin remodelling kinase 1): inhibitor; biochemical pActivity 7.62
- TNIK (TRAF2 and NCK interacting kinase): inhibitor; biochemical pActivity 5.66
- TNK1 (tyrosine kinase non receptor 1): inhibitor; biochemical pActivity 6.85
- TNK2 (tyrosine kinase non receptor 2): inhibitor; biochemical pActivity 6.07
- YES1 (YES proto-oncogene 1, Src family tyrosine kinase): inhibitor; biochemical pActivity 6.66
